# RFA2 (Rfa2p)

Organism: Saccharomyces cerevisiae
Source: TFLink, small- and large-scale evidence

Targets (7):
- TY1B-GR2
- TY2A-DR1
- ITR2 (myo-inositol transporter ITR2)
- TY1A-GR2
- TY1A-JR2
- TY1B-JR2
- TY2B-DR1
